Organism: Homo sapiens
Source: Harmonizome dataset HMDB Metabolites of Enzymes
Set type: metabolite
Association: protein-metabolite associations by manual literature curation
Measurement: association by literature curation

Genes (34):
APOE MOGAT1 CPT2 MOGAT3 LIPF LIPE DGAT1 CD36 DGAT2 LIPG APOB PNPLA4 LIPC APOA5 MTTP PLB1 MGLL PNPLA3 APOC3 PNLIPRP2 APOA1 CES1 P4HB LIPA MOGAT2
CEL PNLIPRP1 CPT1A PNLIP SLC27A1 APOA4 CETP CPT1B LPL

Set: TG(22:1(13Z)/20:5(5Z,8Z,11Z,14Z,17Z)/22:6(4Z,7Z,10Z,13Z,16Z,19Z))
Link: http://www.hmdb.ca/metabolites/HMDB51865
